# GBX1 (gastrulation brain homeobox 1)

Organism: Homo sapiens
Source: DoRothEA, low-confidence levels D and E
Confidence scale: A (highest, curated) to E (lowest, predicted from motifs or co-expression)

Confidence E, positive mode of regulation (406):
ABTB3 ACAD8 ACSF3 ADCY7 AHCYL2 AIMP1 AKAP9 AKT2 ALDH1A2 ALDH1B1 ALLC ALOX12 AMBRA1 ANK2 ANKFN1 APBA2 ARFGEF3 ARHGAP22 ARHGEF18 ARID4B ARL4A ARMCX1 ATL3 ATP6V0A4 ATP9B
B9D2 BCAS3 BET1 BLK BLOC1S5 BLTP1 BRD3 BRINP2 BSPRY BTBD7 C11orf58 C11orf96 C18orf32 C1orf122 C1orf216 C1orf87 C22orf23 CA14 CALCRL CALM1 CAV1 CAV2 CCDC180 CCDC3 CCDC80
CCND1 CCPG1 CCR5 CDHR1 CDK14 CDK8 CDKL2 CDSN CEMP1 CEP350 CEP55 CFAP61 CFAP65 CFAP91 CHD1L CHRD CLCN5 CLDN2 CLDN3 CLK3 CLLU1 CNGA3 CNGB3 CNMD COL19A1
COLQ COPA COQ10B CPNE1 CRACDL CREBRF CRISP2 CRY1 CYB5B CYP3A43 CYP4X1 DAAM2 DDX11 DEDD DEPDC1B DEXI DIO2 DMD DNAH6 DNAJB4 DNAJC3 DNTTIP2 DPH5 DPP10 DPP8
DTD1 EDARADD EIF3A ELP1 ENY2 ERC2 ERVW-1 ESRRG EYA2 FAM174C FAM177B FAM186A FAM186B FAS FAT4 FBXL13 FBXL7 FBXO9 FRG2 FRG2B FRMPD3 GABRA4 GABRG1 GAL3ST1 GALNT16
GAPDHS GDA GIP GJD4 GLIS3 GNG8 GOLM1 GORASP2 GPBP1 GPRC5C GRAMD2B GRAP2 GREB1 GRK6 GSTCD GSTK1 GZMK H2BC5 H3C13 HCRT HEG1 HEPACAM HEPH HEY2 HIVEP3
HMGN1 HMOX2 HOOK1 HOXD4 HSPA9 HTRA4 IL19 INHBA IQSEC1 IRF4 KCNA1 KCNJ13 KCNT2 KCTD6 KIF5B KL KLHL14 KRT25 KRT80 KRTAP22-1 L3MBTL4 LCA5L LIMK2 LINC03040 LIX1
LMO2 LRCH3 LRRC2 LRRC23 LRRC4B LRRC70 MAGEE1 MAGEF1 MAP1S MAPK10 MAPK8 MCTS1 MED12L MEOX1 MEPE MFF MGRN1 MGST1 MID2 MIGA2 MITF MLLT6 MMP8 MMS19 MOBP
MORC4 MRPL51 MRPS15 MRRF MS4A6E MUTYH MYH3 MYO3B MYOM3 NANOGNB NANP NCAPD2 NDNF NDUFC1 NEB NEDD4L NFATC4 NFXL1 NID2 NKAIN1 NKAIN4 NMRK1 NQO1 NR1I3 NRDC
NTRK2 NUCB2 NUDCD1 NUP214 OAZ3 OGDHL OGT OR10X1 OR13A1 OR1D2 OR2H1 OR4C6 OR5H14 OR5M9 OR9Q2 OSCP1 OSTF1 OTOL1 OVCH2 P2RX6 PBOV1 PBRM1 PC PCBP2 PCDH15
PCYT1B PDE4C PDE4D PDE7A PDGFRA PHIP PIAS4 PIK3C2A PIN4 PITX1 PKHD1 PLAA PLN PLXNB1 PPBP PRDM10 PRDM12 PRELID3A PRG4 PRP4K PRR13 PRSS3 PRSS56 PSAT1 PSME3
PTDSS1 PTPN12 PTPN13 PTPRR PTPRZ1 RAB27A RAB3GAP1 RABGAP1L RASSF6 RBM4 RCOR1 RECK REG1B REN RETSAT REX1BD RGMB RGS8 RMDN2 RNF216 RRM1 RSAD2 RSPH3 RTTN RWDD2A
RXYLT1 SALL4 SBNO1 SCART1 SCIMP SCLT1 SCN4B SCO1 SDR9C7 SEC14L1 SEL1L SLC17A1 SLC18A1 SLC22A1 SLC25A19 SLC35F4 SLC46A3 SLC7A13 SLC7A9 SLFN12L SLU7 SMARCE1 SMR3A SMR3B SMTNL2
SNCAIP SND1 SORT1 SOX3 SOX6 SPAG9 SPHK1 STAMBP STIL STK32C STK35 STON2 STRA6 SUCLG2 SYCP2L SYNE1 SYT16 TAF9 TAL1 TAS2R3 TAS2R8 TBC1D10A TBC1D31 TCF4 TCHH
TDRKH TECTA TESK2 TGFBI TGM1 THYN1 TIAM2 TIPE1 TLCD4 TLX2 TMEM256 TMEM39B TMEM45B TMEM69 TMEM91 TNRC6C TOE1 TOX2 TRAF2 TRAF3IP2 TRIM31 TRIQK TSGA13 TTLL2 TXLNB
UGT2B15 UGT2B17 UNC5A UPF1 USP11 USP2 USP4 USP9Y UTY VDAC2 VPS16 VPS39 VPS45 VPS54 VSIG8 VWA3A VWC2 WDR35 WIPF2 YME1L1 ZACN ZDHHC5 ZFHX3 ZFP64 ZMPSTE24
ZNF382 ZNF556 ZNF608 ZNF652 ZNF853 ZRANB1
